# actin filament polymerization

Organism: Homo sapiens
Source: Harmonizome dataset GO Biological Process Annotations 2025
Set type: biological process
Association: gene-biological process associations from curated gene annotations
Measurement: association by literature curation

Assembly of actin filaments by the addition of actin monomers to a filament. (Gene Ontology, GO_0030041)

Genes (27):
AIF1 ANG ARHGAP6 CATIP COBL CORO7-PAM16 DIAPH1 DIAPH2 DIAPH3 FAM107A FHDC1 GSN INF2 JAK2 MICALL2 MSRB1 MSRB2 PREX1 RNASE1 TTC17 VIL1 WAS WASF1 WASF3 WASHC3
WASHC5 WASL

Link: http://amigo.geneontology.org/amigo/term/GO:0030041
